# Tuft cells, Small intestine

Organism: Mus musculus
Source: singleCellBase
Tissue: Small intestine

Markers, PMID 28467820 (2):
- Dclk1 (doublecortin-like kinase 1)
- Hck (Hck proto-oncogene, Src family tyrosine kinase)

Markers, PMID 28686870 (5):
- Dclk1 (doublecortin-like kinase 1)
- Nrgn (neurogranin)
- Ptgs1 (prostaglandin-endoperoxide synthase 1)
- Rgs13 (regulator of G-protein signaling 13)
- Trpm5 (transient receptor potential cation channel, subfamily M, member 5)

Markers, PMID 29144463 (3):
Il13ra1 Il4ra Ptprc

Subtypes: Tuft-2 cells
Papers: Non-equivalence of Wnt and R-spondin ligands during Lgr5+ intestinal stem cell self-renewal | Intestinal Enteroendocrine Lineage Cells Possess Homeostatic and Injury-Inducible Stem Cell Activity | A single-cell survey of the small intestinal epithelium
